# ossification involved in bone maturation (GO:0043931)

Organism: Homo sapiens
Source: miEAA, GO Annotations indirect mature

microRNAs (147):
hsa-let-7a-3p, hsa-let-7b-3p, hsa-let-7f-1-3p, hsa-miR-1-3p, hsa-miR-101-3p, hsa-miR-122-5p, hsa-miR-1225-5p, hsa-miR-1227-5p, hsa-miR-1233-5p, hsa-miR-124-3p, hsa-miR-1252-3p, hsa-miR-125a-3p, hsa-miR-128-1-5p, hsa-miR-128-2-5p, hsa-miR-1304-3p, hsa-miR-1324, hsa-miR-133a-5p, hsa-miR-133b, hsa-miR-146a-5p, hsa-miR-146b-5p, hsa-miR-155-5p, hsa-miR-16-5p, hsa-miR-1827, hsa-miR-185-5p, hsa-miR-1910-3p,
hsa-miR-192-5p, hsa-miR-200b-3p, hsa-miR-200b-5p, hsa-miR-200c-3p, hsa-miR-2054, hsa-miR-214-3p, hsa-miR-215-5p, hsa-miR-218-5p, hsa-miR-221-3p, hsa-miR-2278, hsa-miR-2467-3p, hsa-miR-25-3p, hsa-miR-300, hsa-miR-31-3p, hsa-miR-31-5p, hsa-miR-3165, hsa-miR-3166, hsa-miR-3183, hsa-miR-3187-3p, hsa-miR-320c, hsa-miR-324-3p, hsa-miR-331-5p, hsa-miR-335-5p, hsa-miR-340-5p, hsa-miR-361-3p,
hsa-miR-3612, hsa-miR-3613-3p, hsa-miR-3646, hsa-miR-3662, hsa-miR-3678-3p, hsa-miR-3679-3p, hsa-miR-375-3p, hsa-miR-381-3p, hsa-miR-3934-5p, hsa-miR-3936, hsa-miR-3973, hsa-miR-4286, hsa-miR-4301, hsa-miR-4446-3p, hsa-miR-4456, hsa-miR-4517, hsa-miR-4519, hsa-miR-4520-2-3p, hsa-miR-4520-3p, hsa-miR-4524b-3p, hsa-miR-4529-5p, hsa-miR-4640-5p, hsa-miR-4666a-3p, hsa-miR-4675, hsa-miR-4687-3p,
hsa-miR-4695-5p, hsa-miR-4721, hsa-miR-4722-5p, hsa-miR-4723-3p, hsa-miR-4725-5p, hsa-miR-4726-5p, hsa-miR-4741, hsa-miR-4753-5p, hsa-miR-4779, hsa-miR-483-3p, hsa-miR-483-5p, hsa-miR-484, hsa-miR-490-3p, hsa-miR-504-3p, hsa-miR-504-5p, hsa-miR-5088-5p, hsa-miR-520g-3p, hsa-miR-520h, hsa-miR-541-3p, hsa-miR-548ac, hsa-miR-548ae-3p, hsa-miR-548ah-3p, hsa-miR-548aj-3p, hsa-miR-548am-3p, hsa-miR-548aq-3p,
hsa-miR-548bb-3p, hsa-miR-548d-3p, hsa-miR-548h-3p, hsa-miR-548j-3p, hsa-miR-548x-3p, hsa-miR-548z, hsa-miR-5583-3p, hsa-miR-5681a, hsa-miR-577, hsa-miR-592, hsa-miR-597-5p, hsa-miR-607, hsa-miR-615-3p, hsa-miR-6499-3p, hsa-miR-650, hsa-miR-6508-3p, hsa-miR-6509-5p, hsa-miR-6511a-5p, hsa-miR-654-5p, hsa-miR-6733-3p, hsa-miR-6762-5p, hsa-miR-6768-3p, hsa-miR-6769a-5p, hsa-miR-6769b-3p, hsa-miR-6769b-5p,
hsa-miR-6778-5p, hsa-miR-6800-3p, hsa-miR-6816-3p, hsa-miR-6828-5p, hsa-miR-6845-5p, hsa-miR-6847-5p, hsa-miR-6877-5p, hsa-miR-6880-5p, hsa-miR-6881-5p, hsa-miR-6894-5p, hsa-miR-7110-3p, hsa-miR-7154-3p, hsa-miR-764, hsa-miR-765, hsa-miR-766-5p, hsa-miR-7844-5p, hsa-miR-7847-3p, hsa-miR-7849-3p, hsa-miR-8071, hsa-miR-92a-2-5p, hsa-miR-92a-3p, hsa-miR-98-3p
